# calcium channel activity

Organism: Xenopus tropicalis
Source: Gene Ontology annotations
Aspect: molecular function
Evidence codes: IBA biological aspect of ancestor; IEA electronic annotation; ISS sequence or structural similarity

Enables the energy-independent facilitated diffusion of a calcium ion through a transmembrane aqueous pore or channel.

Genes annotated directly (1):
- mcu (mitochondrial calcium uniporter): enables, ISS; IEA; IBA

Genes annotated directly: enables, IEA (14):
trpc1, tmem37, ryr1, trpc3, trpc4, itpr3, XB5813854, trpc6, trpc5, itpr2, itpr1, mcub, ryr3, trpc2

Genes annotated directly: enables, IEA; IBA (9):
- trpv5 (transient receptor potential cation channel, subfamily V, member 5)
- tmco1 (transmembrane and coiled-coil domains 1)
- trpv1 (transient receptor potential cation channel, subfamily V, member 1)
- LOC101734375 (transient receptor potential cation channel subfamily V member 6)
- LOC116412277 (transient receptor potential cation channel subfamily V member 6-like)
- trpm1 (transient receptor potential cation channel subfamily M member 1)
- cat1 (calcium transporter 1)
- trpv6 (transient receptor potential cation channel, subfamily V, member 6)
- LOC105947301 (transient receptor potential cation channel subfamily V member 6)

Genes annotated directly: enables, IBA (28):
faim2 ghitm grina inhbc LOC100494817 LOC100497855 LOC105947252 pkd1l2 pkd1l3 pkd2l1 slc24a1 slc24a2 slc24a4 slc24a5 tmbim1 tmbim4 tmbim6 tmem123 trpm3 trpm6 trpm7 trpv2 trpv3 trpv4 trpv4l
trpv4l.2 trpv4l.3 XB5892783

Further genes annotated to more specific terms (39):
cachd1 cacna1a cacna1b cacna1c cacna1e cacna1f cacna1g cacna1h cacna1i cacna1s cacna2d1 cacna2d2 cacna2d3 cacna2d4 cacnb1 cacnb2 cacnb3 cacnb4 cacng1 cacng2 cacng3 cacng4 cacng5 cacng7 cacng8
LOC116411739 mcoln1 mcoln2 mcoln3 nalf1 nalf2 orai1 orai2 pkd2 tmc1 tmc2l trpm2 trpm2l trpm8

Identifier: GO:0005262
Parent terms: is a monoatomic cation channel activity; is a calcium ion transmembrane transporter activity
Child terms with annotated genes: voltage-gated calcium channel activity (29); stretch-activated, monoatomic cation-selective, calcium channel activity (2); store-operated calcium channel activity (8); ligand-gated calcium channel activity (11)
